Organism: Mus musculus
Source: miEAA, NPInter mature

microRNAs (9):
mmu-miR-181a-5p, mmu-miR-181b-5p, mmu-miR-181c-5p, mmu-miR-181d-5p, mmu-miR-21a-3p, mmu-miR-674-3p, mmu-miR-703, mmu-miR-706, mmu-miR-883b-3p

microRNA set: Ubqln1
